# mmu-miR-369-3p

Organism: Mus musculus
Source: DIANA-TarBase v9

Targets supported by HITS-CLIP (1):
- Mecr (mitochondrial trans-2-enoyl-CoA reductase)
